Gene set: brain ischemia; recurrence; stroke
Species: Homo sapiens
Database: Harmonizome dataset GAD Gene-Disease Associations
Description: disease cluster belonging to disease group cardiovascular (Genetic Association Database)
Set type: disease
Association: gene-disease associations curated from genetic association studies
Measurement: genetic association by data aggregation from genome-wide association and other genetic association studies

Genes (9):
MTHFR, F5, ITGB2, GP1BA, ITGB1, GP9, ITGB3, ITGA2B, F2
